Sudan ebolavirus - Nakisamata VP35 (gene: VP35)
Homo sapiens, Enrichr library Virus-Host PPI P-HIPSTer 2020

Set type: human proteins that interact, or are predicted to interact, with a virus or viral protein
Resource: http://phipster.org/

Genes (13):
YWHAZ, YWHAQ, BRCA1, SRC, YWHAH, SFN, ITGA4, YWHAE, YWHAB, YWHAG, GRB2, STAT1, STAT3
